# G-quadruplex RNA binding

Organism: Sus scrofa
Source: Gene Ontology annotations
Aspect: molecular function
Evidence codes: IBA biological aspect of ancestor; IEA electronic annotation

Binding to a G-quadruplex RNA structure, in which groups of four guanines adopt a flat, cyclic hydrogen-bonding arrangement known as a guanine tetrad.

Genes annotated directly (3):
- DHX30 (DExH-box helicase 30): enables, IBA
- FMR1 (Fragile X messenger ribonucleoprotein 1): enables, IEA
- MCRS1 (microspherule protein 1): enables, IEA

Identifier: GO:0002151
Synonyms: G quadruplex binding; G quartet RNA binding
Parent terms: is a RNA binding
